Organism: Canis lupus familiaris
Source: Gene Ontology annotations
Aspect: biological process
Evidence codes: IEA electronic annotation

Genes annotated directly (2):
- DRD3 (dopamine receptor D3): involved in, IEA
- CTNNA2 (catenin alpha 2): involved in, IEA

GO term: prepulse inhibition
The process in which a startle magnitude is reduced when the startling stimulus is preceded by a low-intensity prepulse.
Identifier: GO:0060134
Synonyms: pre-pulse inhibition
Parent terms: is a negative regulation of response to external stimulus; part of startle response
